microRNA set: GO0048705 skeletal system morphogenesis
Species: Rattus norvegicus
Database: miEAA, miRWalk GO mature

microRNAs (4):
rno-miR-133a-3p rno-miR-29b-3p rno-let-7a-5p rno-miR-18a-5p
